GO term: regulation of hemopoiesis
Species: Canis lupus familiaris
Database: Gene Ontology annotations
Description: Any process that modulates the frequency, rate or extent of hemopoiesis.
Identifier: GO:1903706
Synonyms: regulation of blood cell biosynthesis; regulation of blood cell formation; regulation of haemopoiesis; regulation of hematopoiesis
Parent terms: is a regulation of immune system process; is a regulation of cell development; is a regulation of multicellular organismal development
Regulates: regulates hemopoiesis
Child terms with annotated genes: regulation of myeloid cell differentiation (93); regulation of leukocyte differentiation (134); negative regulation of hemopoiesis (50); positive regulation of hemopoiesis (75); regulation of osteoclast development (4)
Aspect: biological process
Evidence codes: IBA biological aspect of ancestor; IEA electronic annotation

Genes annotated directly (4):
- GFI1B (growth factor independent 1B transcriptional repressor): involved in, IBA
- MPL (MPL proto-oncogene, thrombopoietin receptor): involved in, IEA
- NOTCH2 (notch receptor 2): involved in, IEA
- THPO (thrombopoietin): involved in, IEA

Further genes annotated to more specific terms (169):
A0A8I3NB07, ABCB10, ABL1, ACVR1B, AMBRA1, ANXA1, AP3B1, ASCL2, ATP11C, BCL6, BMP4, BRD2, C1QC, CCL3, CCR1, CCR2, CD27, CD4, CD69, CDK6, CEBPB, CLEC12A, CNOT4, CORO1C, CRTAM,
CSF1, CSF3, CTLA4, CTR9, DCSTAMP, DDRGK1, DLK1, DUSP10, EEIG1, EP300, EVI2B, FADD, FANCA, FBN1, FBXW7, FES, FOXJ1, FOXN1, FOXO3, FOXP3, FSTL3, GAS6, GATA1, GATA3, GLI3,
GLUL, GPR137, GPR137B, GPR55, HCLS1, HMGB1, HMGB2, HOXA5, HOXA7, HOXA9, HOXB8, HSPA9, IFNG, IHH, IKZF3, IL12B, IL17D, IL2, IL23A, IL27, IL34, IL36B, IL4, IL4I1, INHBA,
INPP5D, IRF1, ISG15, JAK3, KAT7, KCNK18, KDM1A, KLF13, LAG3, LDB1, LEF1, LEO1, LOXL3, LRRC17, MAFB, MALT1, MED1, MEIS1, MEIS2, MIMS2, MMP14, MTOR, MTURN, MYC, NFAM1,
NFKBIZ, NKAP, OCSTAMP, P4HTM, PAF1, PCID2, PCK1, PITHD1, PLA2G3, POU4F1, POU4F2, PPARGC1B, PPP2R3C, PRDM1, PRELID1, PRKCZ, PRKDC, PRMT1, PTK2B, QKI, RAG1, RARA, RASGRP1, RBM15, RC3H1,
RC3H2, RCOR1, RHEX, RHOH, RIPK1, RUNX1, SART1, SFRP1, SIGLEC15, SLAMF8, SMAD7, SOCS5, SOX12, SOX4, SPI1, STAT3, STAT5A, SYK, TBX21, TCTA, TFE3, TGFB1, TLR9, TMEM131L, TMEM176A,
TMEM176B, TMEM178A, TMEM64, TNF, TNFAIP6, TNFRSF11A, TNFSF11, TOX, UBASH3B, VSIR, XBP1, ZAP70, ZBTB16, ZBTB7B, ZFP36, ZFP36L1, ZFPM1, ZMIZ1, ZNF683
